Organism: Homo sapiens
Source: Harmonizome dataset PFOCR Pathway Figure Associations 2024
Set type: pathway
Association: protein-pathway associations extracted from figures in published literature
Measurement: association by literature curation

Genes (9):
- BAD (BCL2 associated agonist of cell death)
- BAX (BCL2 associated X, apoptosis regulator)
- BID (BH3 interacting domain death agonist)
- BRCA1 (BRCA1 DNA repair associated)
- FADD (Fas associated via death domain)
- MTOR (mechanistic target of rapamycin kinase)
- SOD2 (superoxide dismutase 2)
- TH (tyrosine hydroxylase)
- TRADD (TNFRSF1A associated via death domain)

Set: PMC10383295__F3
Cancer Metabolism: The Role of ROS in DNA Damage and Induction of Apoptosis in Cancer Cells (Pathway Figure Optical Character Recognition, )
Study: PMC10383295
Link: https://pfocr.wikipathways.org/figures/PMC10383295__F3.html
